Organism: Homo sapiens
Source: Gene Ontology annotations
Aspect: cellular component
Evidence codes: IBA biological aspect of ancestor; IDA direct assay; IEA electronic annotation; IPI physical interaction

Genes annotated directly (3):
- PYCARD (PYD and CARD domain containing): part of, IDA PMID:19158676; IPI PMID:24630722
- CASP1 (caspase 1): part of, IDA PMID:19158676; IPI PMID:24630722; IBA
- AIM2 (absent in melanoma 2): part of, IDA PMID:19158676; IDA PMID:19158679; IPI PMID:24630722; IDA PMID:26197926; 4 more

GO term: AIM2 inflammasome complex
An inflammasome complex that consists of AIM2, ASC, and caspase-1. AIM2 is a member of the HN-200 protein family that appears to be the sensor of cytosolic double-stranded DNA.
Identifier: GO:0097169
Parent terms: is a canonical inflammasome complex
